RBM12B
Homo sapiens, miEAA, NPInter mature

microRNAs (67):
- hsa-miR-302d-3p
- hsa-miR-106a-3p
- hsa-miR-491-3p
- hsa-miR-590-3p
- hsa-miR-146a-3p
- hsa-miR-3148
- hsa-miR-629-3p
- hsa-miR-495-3p
- hsa-miR-1297
- hsa-miR-30a-3p
- hsa-miR-520b-3p
- hsa-miR-513a-3p
- hsa-miR-515-3p
- hsa-miR-3065-3p
- hsa-miR-486-3p
- hsa-miR-4293
- hsa-miR-526b-3p
- hsa-miR-29b-1-5p
- hsa-miR-520a-3p
- hsa-miR-889-3p
- hsa-miR-106b-3p
- hsa-miR-186-3p
- hsa-miR-3121-3p
- hsa-miR-576-3p
- hsa-miR-1197
- hsa-miR-372-3p
- hsa-miR-20b-3p
- hsa-miR-489-3p
- hsa-miR-668-3p
- hsa-miR-622
- hsa-miR-146b-3p
- hsa-miR-520c-3p
- hsa-miR-26b-3p
- hsa-miR-520d-3p
- hsa-miR-140-3p
- hsa-miR-519e-3p
- hsa-miR-10b-3p
- hsa-miR-4308
- hsa-miR-4465
- hsa-miR-498-5p
- hsa-miR-520f-3p
- hsa-miR-302e
- hsa-miR-2053
- hsa-miR-26a-2-3p
- hsa-miR-373-3p
- hsa-miR-10a-3p
- hsa-miR-510-5p
- hsa-miR-20a-3p
- hsa-miR-17-3p
- hsa-miR-569
- hsa-miR-384
- hsa-miR-96-3p
- hsa-miR-33b-3p
- hsa-miR-224-3p
- hsa-miR-338-3p
- hsa-miR-1266-5p
- hsa-miR-302b-3p
- hsa-miR-520e-3p
- hsa-miR-545-3p
- hsa-miR-302c-3p
- hsa-miR-519d-3p
- hsa-miR-600
- hsa-miR-548b-3p
- hsa-miR-33a-3p
- hsa-miR-93-3p
- hsa-miR-589-3p
- hsa-miR-302a-3p
